Compound: propafenone
Species: Homo sapiens
Database: DSigDB
Evidence: ChEMBL activity

Targets (2):
- DRD1 (dopamine receptor D1): Potency 10000.0 nM
- MTOR (mechanistic target of rapamycin kinase): Potency 16481.6 nM
